# Alzheimer disease, familial, type 3

Organism: Homo sapiens
Source: DisGeNET, all sources
Class: Disease or Syndrome

Score 0.3 or more (1):
- PSEN1 (presenilin 1)

Score 0.1 to 0.3 (2):
APOE, APP

Score below 0.1, mostly text-mined (210):
MCIDAS, CSF2, LAMC2, SNCA, BDNF, CD14, IL1B, IL6, PSEN2, TP53, BACE1, ACHE, KLK3, ARR3, BCHE, BCL2, CASR, CD36, CHI3L1, CLU, COL3A1, CXADR, FLG, IL1RN, IL2,
IL9, IL9R, IL13, MAPT, CD46, PRKAR1A, CX3CL1, SPG7, TLR4, TNF, NR1I3, TRIM13, IL22, TREM2, CXADRP1, ABCA1, ADAM10, PARP1, AGER, ALB, APEX1, APLP2, APOD, FAS, ATM,
CAPG, CASP3, RUNX1T1, CD38, CDKN2A, CDR1, CEACAM5, CHAT, CHD1, AKR1C4, COL11A2, CRP, CCN2, CYP2D6, DAB1, DEFA1, DEFB4A, DRD2, DRD4, EIF4G2, EZH2, FCGR2A, FLT4, GGT1, GPT,
GRN, NR3C1, HCRT, NRG1, HLA-DQB1, HSPA1A, HSPA1B, HSPA4, HTR2A, IDE, IFNA1, IFNA13, IFNG, IGF1, IL4, IL15, IL17A, ILK, INS, LIPA, MARS1, MET, MTHFR, NUCLEOLIN, NEFL,
NOS3, NPM1, NRGN, PIK3CA, PIK3CB, PIK3CD, PIK3CG, POLD1, PON1, KLK6, HTRA1, PSMD2, PTGS2, RAD23B, MOK, RAP1A, RELA, SORT1, SAA1, SAA2, CCL20, SLC1A2, SLC2A1, SNRPG, SOD1,
SOX5, SP1, SPAST, SPP1, SYP, SYT1, TAP2, TBX2, TFF1, TGFB1, TGFBR2, TLR2, TTR, VCAM1, VCP, VDR, CXCR4, TFPI2, AD5, PICALM, CUL4A, SUCLA2, PER3, KALRN, CLDN1,
ADIPOQ, OTOF, BAG3, CARTPT, SRA1, TSPAN3, CCL26, RACK1, CFDP1, ADAMTS13, TBC1D8, DKK1, SAMD4A, KIF21B, NMNAT2, COTL1, SMUG1, TXN2, RABGEF1, FLVCR1, GEMIN4, PCA3, WWOX, TERF2IP, DDIT4,
PLXNA3, CIP2A, IL21, GORASP1, PINK1, WNK1, DOCK8, SLA2, NLRP12, LRRK2, DEFB104A, PHF13, IL23R, GDF7, SGO1, ANKK1, TAS2R62P, TAS2R64P, SBSN, IL31, MIR181C, MIR27A, KPRP, DEFB104B, HNP1,
MIR455, ECSCR, GGTLC5P, MIR616, GGTLC3, DEFA1B, GGT2P, GGTLC4P, AD14, DEFB4B

UMLS: C1843013
